Organism: Aspergillus nidulans FGSC A4
Source: Gene Ontology annotations
Aspect: molecular function
Evidence codes: IBA biological aspect of ancestor; IEA electronic annotation

Genes annotated directly (1):
- ANIA_01883: enables, IBA; IEA

GO term: argininosuccinate synthase activity
Catalysis of the reaction: ATP + L-citrulline + L-aspartate = AMP + diphosphate + (N(omega)-L-arginino)succinate.
Identifier: GO:0004055
Parent terms: is a ligase activity, forming carbon-nitrogen bonds
